Transcription factor: DMRTB1 (DMRT like family B with proline rich C-terminal 1)
Species: Homo sapiens
Database: ChEA3 tissue library, brain
Content: genes co-expressed with the factor in samples of this tissue

Co-expressed genes (300):
RP4-789D17.4 IGHV3-21 RP11-184C23.4 NDUFA5P4 RP5-964H19.2 RP11-178C3.8 RP11-252O18.3 PPP1R3A OR51A8P AQP10 CT45A6 KLRC3 RP11-141P6.1 VN1R8P MTND5P9 SAXO1 RP11-214J9.1 AC026954.6 KERA C20orf173 NTMT2 RP11-20I23.3 BNIP3P20 RP11-346E8.1 AP000351.3
BTN3A2 CH17-270A2.2 PLEKHA3 PAQR5 TNFSF13B RP11-308D16.1 ATP6V1G2-DDX39B GBP1P1 WASF2 MAGEA2B C12orf57 CH17-124M20.1 FOXD4L4 AC003682.17 CROCCP4 PMS2P2 RP11-498M14.2 MS4A2 DAW1 DBP XAGE1A RP11-38O23.4 DNMT3A RP11-1259L22.2 RP11-354K4.1
MARVELD2 CTD-3222D19.2 KLLN FGF8 SLC4A1 JSRP1 C10orf62 RP11-316K19.3 KCNJ15 GAGE12E RPS6KA6 AC011295.1 SPG7 HIGD2B RPSAP48 IRF2BPL BLTP3A TYRO3P SHOX SSX13P LCMT2 ZNF414 ADGRE3 PCDHA2 RP3-399J4.1
CTB-52I2.4 NABP1 AC002429.5 FAM163A DNASE1 SP100 TUBB8P6 ADGRF3 CHRM4 HNRNPCP9 ITGAX PCDHGA10 DNASE2B FFAR2 BTBD7P1 SLC25A48 RP11-80H5.5 ZNG1C GDPGP1 XAGE1B RP11-564C24.1 SLC25A3P1 LYPD4 TMC5 AC008686.1
H2BC7 LRRC37A RPL23AP48 DOK2 FEM1A UCP1 H3C6 PPM1N LRRC69 CFAP251 HES7 DEFB105B KRTAP15-1 OR8L1P RP11-14J7.1 PUDPP3 RPL23AP54 REXO1L6P KRTAP4-3 CDY12P CDY13P ZNF302 RP11-655G22.2 VDAC1P8 RP11-314A15.3
GRAMD4P1 CCR2 OR5K4 RP11-812E19.12 RP11-552J9.14 RP11-114H24.4 RP11-173E2.1 CH17-223I5.10 KRTAP19-11P CTD-2206N4.1 TRAV15 KRTAP10-13P CTC-457E21.7 TOMM22P3 MTCYBP8 RP3-406C18.1 RP11-576N17.6 GS1-466O4.3 RP1-249C1.1 RP11-541G7.4 RP11-397K18.1 RP11-618I10.4 OR5H1 GS1-388B5.8 AL591704.9
OR7G2 RP11-448N11.3 RP13-324D24.1 RPL7AP13 PHKG1P4 IGLVVI-25-1 RP11-564H18.1 CHEK2P3 CTD-2267G17.2 AP000350.8 RPL35AP12 AC015818.6 RP5-1004I9.2 RP1-43O17.2 RP11-417P24.1 AC005626.3 RP11-529A4.10 RP11-566H16.1 RP11-684B2.5 IGLV3-31 RP11-646E18.3 RP11-485B17.5 WI2-88277B6.1 OR1M4P SSX11P
PRR20FP IGLJ4 LL22NC03-48A11.14 AC007967.2 IGHVIII-5-2 RP11-443C10.3 RP11-539E17.3 RP11-776A13.2 RP11-529O20.2 PLCE1P1 IGKV1OR2-11 IGKV1OR2-9 RP5-901A4.5 RP11-373F14.2 LL22NC03-102D1.16 SPRR2C RP11-726G23.6 RP11-575N15.1 RP11-163I18.2 RPL37P21 KRTAP9-10P IGKV1D-32 RP11-196I18.2 IGHV1-17 RP11-56L13.6
RP11-267M23.5 TSPY18P TSPY19P RP11-639F1.1 IGKV3-31 IGHVII-65-1 RP11-373F14.1 ELOCP35 AC078974.2 UBQLN1P1 CTD-2526L21.2 OR7G15P GU182360.3 RP11-429G17.2 IGLV3-30 IGHJ1P GS1-466O4.5 RP11-1437A8.2 RP11-651H2.1 RP11-147B8.3 RP11-434J24.3 CDY2B CH17-184J24.3 CH17-184J24.4 CH17-220P3.1
CH17-220P3.2 CH17-220P3.3 RP11-395E19.5 KRT18P53 TSPY21P ELOCP12 ELOCP6 IGKV2-36 RP11-586K12.7 AC005042.1 AC006499.9 AC008622.1 AC010518.2 AC011380.1 AC012363.1 AC016734.1 AC022210.1 AC026449.1 AC055866.1 AC063956.1 AC063956.2 AC069499.1 AC073130.2 AC098784.1 AC104581.1
AC105009.1 AL135842.1 AL138751.1 AL158839.1 AL162426.1 AL356135.1 AP001888.1 CH17-184J24.5 CR759815.1 CR847794.1 CT476828.15 CT476828.7 CT476828.8 GU182339.12 GU182339.6 GU182343.5 GU182347.12 GU182352.6 GU182354.3 GU182354.5 GU182358.3 IGHD1-1 IGHD1-14 IGHD1-20 IGHD1-26
IGHD1-7 IGHD1OR15-1A IGHD1OR15-1B IGHD2-15 IGHD2-2 IGHD2-21 IGHD2-8 IGHD3-16 IGHD3-22 IGHD3-3 IGHD3-9 IGHD4-11 IGHD4-17 IGHD4-23 IGHD4-4 IGHD4OR15-4A IGHD4OR15-4B IGHD5-12 IGHD5-18 IGHD5-24 IGHD5-5 IGHD5OR15-5A IGHD5OR15-5B IGHD6-13 IGHD6-19
